COPS5 (COP9 signalosome subunit 5)
Homo sapiens, TFLink, small-scale evidence

Targets (2):
- CDKN1B (cyclin dependent kinase inhibitor 1B): inferred by curator [TRRUST]; PMID 16951171, 29087512
- VEGFA (vascular endothelial growth factor A): inferred by curator [TRRUST]; PMID 29087512, 12542982
